# abnormal locomotor circadian rhythm

Organism: Mus musculus
Source: Mouse Genome Informatics, Mammalian Phenotype annotations of single-gene genotypes

any anomaly in the rhythm of the locomotor activity of an organism during its 24 hour activity cycle

Genes whose perturbation gives this phenotype (15):
- Magel2 (MAGE family member L2): Magel2<tm1Stw>/Magel2<tm1Stw> PMID:17893678
- Npsr1 (neuropeptide S receptor 1): Npsr1<em1Yfu>/Npsr1<+> PMID:31619542
- Kansl1 (KAT8 regulatory NSL complex subunit 1): Kansl1<tm1b(EUCOMM)Hmgu>/Kansl1<+> PMID:28704368
- Nr2f6 (nuclear receptor subfamily 2, group F, member 6): Nr2f6<tm1Ge>/Nr2f6<tm1Ge> PMID:15741322
- Tlr2 (toll-like receptor 2): Tlr2<tm1Aki>/Tlr2<tm1Aki> PMID:28769782
- Per2 (period circadian clock 2): Per2<tm1Brd>/Per2<tm1Brd> PMID:10408444
- Fyn (Fyn proto-oncogene, Src family tyrosine kinase): Fyn<tm1Yik>/Fyn<tm1Yik> PMID:10869499
- Opn4 (opsin 4 (melanopsin)): Opn4<tm4(DTA)Saha>/Opn4<tm4(DTA)Saha> PMID:18432195
- Lepr (leptin receptor): Lepr<db>/Lepr<db> PMID:15309293; Lepr<db-Nokl>/Lepr<db-Nokl> PMID:34390703; Lepr<db>/Lepr<db> PMID:34390703; 1 more
- Pth2r (parathyroid hormone 2 receptor): Pth2r<tm1.1Tbu>/Pth2r<tm1.1Tbu> PMID:28890271
- Bmal1 (basic helix-loop-helix ARNT like 1): Bmal1<tm1.2Shbi>/Bmal1<tm1.2Shbi> PMID:21966465
- Gpr82 (G protein-coupled receptor 82): Gpr82<tm1Shbg>/Gpr82<tm1Shbg> PMID:22216272; Gpr82<tm1Shbg>/Y PMID:22216272
- Clock (clock circadian regulator): Clock<m1Jt>/Clock<m1Jt> PMID:15845877
- Hrh1 (histamine receptor H1): Hrh1<tm1Wtn>/Hrh1<tm1Wtn> PMID:8917588
- Dbp (D site albumin promoter binding protein): Dbp<tm1Schb>/Dbp<tm1Schb> PMID:9362490

Identifier: MP:0020477
Synonyms: abnormal circadian locomotor activity rhythm; abnormal locomotor rhythm
Parent terms: is a abnormal locomotor behavior; is a abnormal circadian behavior
